GO term: ether hydrolase activity
Species: Homo sapiens
Database: Gene Ontology annotations
Description: Catalysis of the hydrolysis of an ether bond, -O-.
Identifier: GO:0016803
Parent terms: is a hydrolase activity, acting on ether bonds
Child terms with annotated genes: epoxide hydrolase activity (8); leukotriene-A4 hydrolase activity (1); cholesterol-5,6-oxide hydrolase activity (2); alkenylglycerophosphocholine hydrolase activity (2)
Aspect: molecular function
Evidence codes: IEA electronic annotation; TAS traceable author statement

Genes annotated directly (2):
- TMEM86B (transmembrane protein 86B): enables, TAS
- EPHX1 (epoxide hydrolase 1): enables, IEA

Further genes annotated to more specific terms (10):
AKR7A2 ALOX12 DHCR7 EBP EPHX2 EPHX3 EPHX4 LTA4H RNPEP TMEM86A
